microRNA set: RAGE receptor binding (GO:0050786)
Species: Rattus norvegicus
Database: miEAA, GO Annotations indirect mature

microRNAs (2):
rno-miR-195-5p, rno-miR-141-3p
